Macrodactyly
Homo sapiens, Human Phenotype Ontology gene annotations

Significant increase in the length and girth of most or all of a digit compared to its contralateral digit (if unaffected) or compared to what would be expected for age/body build. The increased girth is accompanied by an increase in the dorso-ventral dimension AND the lateral dimension of the digit.

Identifier: HP:0004099
Synonyms: Finger overgrowth; Megalodactyly
Parent terms: is a Abnormal digit morphology

Genes with this phenotype in their diseases (4):
- AKT1 (AKT serine/threonine kinase 1): Proteus syndrome (ORPHA:744, very frequent)
- AIP (AHR interacting HSP90 co-chaperone): Acromegaly (ORPHA:963, very frequent)
- GPR101 (G protein-coupled receptor 101): Acromegaly (ORPHA:963, very frequent)
- PIK3CA (phosphatidylinositol-4,5-bisphosphate 3-kinase catalytic subunit alpha): CLAPO Syndrome (OMIM:613089); CLOVES syndrome (OMIM:612918, 5/6); Hemihyperplasia-multiple lipomatosis syndrome (ORPHA:276280, frequent); 3 more
